Ethylmalonic encephalopathy
Homo sapiens, DisGeNET, all sources

UMLS: C1865349
Class: Disease or Syndrome

Score 0.3 or more (3):
ETHE1 TNK2 TRIM8

Score 0.1 to 0.3 (1):
- ZNF575 (zinc finger protein 575)

Score below 0.1, mostly text-mined (22):
BDNF, ALDH3A2, ANXA5, BNIP3, CALB2, ABCC2, DNM1, TYMP, ETFA, GRM5, IL6, MUC1, MYB, SOD2, TNF, TRPV1, ABCB11, BECN1, POSTN, HBS1L, BCL11A, OXR1
